Amyda cartilaginea: curated Gene Ontology annotations
Source: UniProt-GOA
Evidence codes: IDA direct assay

lysozyme activity (molecular function, GO:0003796)
- LYZ (Lysozyme C): enables, IDA PMID:16549391
